Organism: Macaca mulatta
Source: Gene Ontology annotations
Aspect: biological process
Evidence codes: IBA biological aspect of ancestor; IEA electronic annotation

Genes annotated directly (2):
- MTURN (maturin, neural progenitor differentiation regulator homolog): involved in, IBA
- PITHD1 (PITH domain containing 1): involved in, IBA; IEA

Genes annotated directly: involved in, IEA (9):
FAXDC2, HMGB2, KDM1A, RAB7B, RCOR1, SCIN, TESC, THPO, ZNF16

GO term: positive regulation of megakaryocyte differentiation
Any process that activates or increases the frequency, rate or extent of megakaryocyte differentiation.
Identifier: GO:0045654
Synonyms: up regulation of megakaryocyte differentiation; up-regulation of megakaryocyte differentiation; upregulation of megakaryocyte differentiation
Parent terms: is a positive regulation of myeloid cell differentiation; is a regulation of megakaryocyte differentiation
Regulates: positively regulates megakaryocyte differentiation
